ventricular septal defect 1
Homo sapiens, GenCC gene-disease validity submissions

Identifier: MONDO:0013746

Genes (1):
- IRX4 (iroquois homeobox 4): limited (autosomal dominant, Illumina) PMID:10625552 PMID:11238910
